# resistance to heat shock during vegetative growth

Organism: Schizosaccharomyces pombe
Source: PomBase single-locus phenotype annotations

A cell phenotype observed in the vegetative growth phase of the life cycle in which cells show decreased sensitivity to heat shock. Heat shock is a form of heat stress in which cells are briefly exposed to a very high temperature.

Genes whose perturbation gives this phenotype (7):
- pka1 (cAMP-dependent protein kinase catalytic subunit Pka1): pka1delta (deletion, cell growth assay) PMID:9495778; pka1delta (deletion, cell growth assay) PMID:9302019
- mas5 (DNAJ domain-containing protein Mas5): mas5delta (deletion, cell growth assay) PMID:24146635
- ssa2 (heat shock protein Ssa2): ssa2delta (deletion, cell growth assay) PMID:24146635
- tps1 (alpha,alpha-trehalose-phosphate synthase (UDP-forming)): tps1+ (wild_type, Overexpression, cell growth assay) PMID:10223994
- pss1 (heat shock protein Pss1): pss1delta (deletion, cell growth assay) PMID:9524252
- fnx1 (vacuolar amino acid transmembrane transporter Fnx1): fnx1+ (wild_type, Overexpression, cell growth assay) PMID:9710608
- ntp1 (alpha,alpha-trehalase Ntp1): ntp1delta (deletion, cell growth assay) PMID:9495778; ntp1delta (deletion, cell growth assay) PMID:10223994

Identifier: FYPO:0001090
Synonyms: increased vegetative cell population growth during cellular response to heat shock; resistant to heat shock during vegetative growth
Parent terms: is a resistance to stress during vegetative growth; is a resistance to heat shock
